Organism: Homo sapiens
Source: MSigDB 2026.2.Hs, GO biological process

Members (16):
- APLF (aprataxin and PNKP like factor)
- APTX (aprataxin)
- ERCC6 (ERCC excision repair 6, chromatin remodeling factor)
- ERCC8 (ERCC excision repair 8, CSA ubiquitin ligase complex subunit)
- LIG4 (DNA ligase 4)
- NEIL3 (nei like DNA glycosylase 3)
- PARP1 (poly(ADP-ribose) polymerase 1)
- PNKP (polynucleotide kinase 3'-phosphatase)
- SIRT1 (sirtuin 1)
- TDP1 (tyrosyl-DNA phosphodiesterase 1)
- TERF2 (telomeric repeat binding factor 2)
- TNP1 (transition protein 1)
- UNG (uracil DNA glycosylase)
- WHR1 (winged helix repair factor 1)
- XNDC1N (XRCC1 N-terminal domain containing 1, N-terminal like)
- XRCC1 (X-ray repair cross complementing 1)

Gene set: GOBP_SINGLE_STRAND_BREAK_REPAIR
single strand break repair
Exact source: GO:0000012
